Relations of Homo sapiens WASF2 in curated interaction databases, through Pathway Commons

WASF2 interacts with ABI1 (BIND/IntAct/BioGRID/HPRD) [PMID 15048123, 15541654, 16055720, 16155590, 17101133, 26344197 and 4 more]; ABI2 (IntAct/DIP/BioGRID/HPRD) [PMID 17101133, 24357318, 28514442, 33961781, 35271311, 35831314]; ABI3 (IntAct/BioGRID/HPRD) [PMID 17101133]; ABL1 (IntAct/BioGRID/HPRD) [PMID 17101133, 35271311, 37219487]; ACTB (BioGRID/HPRD) [PMID 10381382, 34079125, 35271311]; ACTC1 (BioGRID) [PMID 30890647]; ACTG1 (BioGRID) [PMID 35271311]; ACTR2 (HPRD) [PMID 9889097]; ACTR3 (BioGRID/HPRD) [PMID 9889097, 10381382, 34079125]; AMZ1 (IntAct/BioGRID) [PMID 28514442, 33961781]; ANKRD26 (BioGRID) [PMID 35271311]; APBB1 (BioGRID/HPRD) [PMID 16055720]; APEH (BioGRID) [PMID 35831314]; ARF6 (BioGRID) [PMID 34079125]; ARHGAP12 (BioGRID) [PMID 33961781]; ARHGEF7 (HPRD) [PMID 11864573]; ARL4C (BioGRID) [PMID 35844135]; ARPC3 (HPRD) [PMID 11146629]; ATG16L1 (BioGRID) [PMID 30196744]; ATG7 (BioGRID) [PMID 35831314]; ATP2A2 (DIP) [PMID 24357318]; BAIAP2 (IntAct/BioGRID/HPRD) [PMID 11130076, 20621182, 26186194, 26496610, 28514442, 33961781 and 1 more]; BAP1 (BioGRID) [PMID 35446349]; BICD1 (BioGRID) [PMID 28718761]; BICD2 (BioGRID) [PMID 28718761].
WASF2 interacts with BRK1 (DIP/BioGRID) [PMID 24357318, 33961781, 35271311]; BTK (HPRD) [PMID 10427990]; C11orf52 (BioGRID) [PMID 34079125]; C9orf78 (BioGRID) [PMID 35241646]; CAMK2A (HPRD) [PMID 15140879]; CAMK2D (IntAct) [PMID 29426014]; CBLC (IntAct/BioGRID) [PMID 28514442, 33961781]; CCAR1 (BioGRID) [PMID 35831314]; CCDC27 (IntAct/BioGRID) [PMID 28514442]; CCL2 (IntAct) [PMID 26490115]; CDC42 (HPRD) [PMID 12181570]; CDH1 (BioGRID) [PMID 25468996]; CDIPT (DIP) [PMID 24357318]; CEP19 (IntAct/BioGRID) [PMID 26638075]; CFTR (IntAct) [PMID 36012204]; CNGA4 (BioGRID) [PMID 33961781]; CSNK1G3 (BioGRID) [PMID 35271311]; CTTN (IntAct) [PMID 26490115]; CYFIP1 (IntAct/DIP/BioGRID) [PMID 21107423, 24357318, 26344197, 35271311, 35831314]; CYFIP2 (IntAct/BioGRID/HPRD) [PMID 15048123, 16055720, 26344197, 35271311]; DDX46 (BioGRID) [PMID 35831314]; DIABLO (BioGRID) [PMID 35831314]; DOCK1 (HPRD) [PMID 11773052]; DST (DIP) [PMID 24357318]; EFTUD2 (BioGRID) [PMID 28515276].
WASF2 interacts with EIF4G1 (BioGRID) [PMID 35831314]; ENAH (HPRD) [PMID 16055720]; EPHA4 (IntAct/BioGRID) [PMID 35384245]; EPHA7 (IntAct/BioGRID) [PMID 35384245]; EPHB2 (IntAct/BioGRID) [PMID 35384245]; EPS8L1 (BioGRID) [PMID 33961781]; ESR1 (IntAct/BioGRID) [PMID 31527615]; ESR2 (BioGRID) [PMID 29509190]; EVL (IntAct/BioGRID) [PMID 28514442]; EZR (IntAct/BioGRID) [PMID 29568061]; FBXO6 (BioGRID) [PMID 22268729]; FEM1A (HPRD) [PMID 11559703]; FGFR1 (IntAct/BioGRID) [PMID 35384245]; FGFR4 (IntAct/BioGRID) [PMID 35384245]; FYN (HPRD) [PMID 10532312]; GAS7 (IntAct/BioGRID) [PMID 16055720]; GJB7 (IntAct/BioGRID) [PMID 28514442, 33961781]; GOPC (BioGRID) [PMID 35831314]; GRB2 (HPRD) [PMID 9307968]; HDAC4 (BioGRID) [PMID 27684187]; HOMER3 (IntAct/BioGRID) [PMID 28514442, 33961781]; HOOK3 (BioGRID) [PMID 28718761]; HRAS (BioGRID) [PMID 30639242]; HSBP1 (BioGRID) [PMID 35271311]; HSPH1 (BioGRID) [PMID 35831314].
WASF2 interacts with IFITM3 (BioGRID) [PMID 34709727]; IGF1R (IntAct/BioGRID) [PMID 35384245]; ITSN2 (BioGRID) [PMID 22558309]; KANK1 (IntAct) [PMID 19171758]; KCTD10 (BioGRID) [PMID 31280863]; KLF16 (BioGRID) [PMID 22939629]; KRAS (BioGRID) [PMID 30639242, 34079125]; KRT18 (DIP) [PMID 24357318]; KRT19 (DIP) [PMID 24357318]; KRT8 (DIP) [PMID 24357318]; LCP1 (DIP) [PMID 24357318]; LHX4 (IntAct/BioGRID) [PMID 26186194, 28514442, 33961781]; LIMA1 (DIP/BioGRID) [PMID 24357318, 35831314]; LRRFIP2 (BioGRID) [PMID 35831314]; LRRK2 (IntAct) [PMID 24725412]; LYN (BioGRID) [PMID 34079125]; MARS1 (HPRD) [PMID 16169070]; MECR (BioGRID) [PMID 35271311]; MGAT4A (BIND) [PMID 16155590]; MYO18A (DIP) [PMID 24357318]; NAA40 (BioGRID) [PMID 33916271]; NAPSA (HPRD) [PMID 15048123]; NCK1 (BioGRID) [PMID 33961781]; NCK2 (IntAct/BioGRID) [PMID 26186194, 28514442, 33961781]; NCKAP1 (IntAct/DIP/BioGRID/HPRD) [PMID 15048123, 16055720, 21107423, 24357318, 26344197, 33961781 and 2 more].
WASF2 interacts with NCKAP1L (BioGRID) [PMID 32647003]; NHSL1 (DIP/BioGRID) [PMID 24357318, 35271311]; NHSL2 (IntAct/BioGRID) [PMID 28514442, 33961781, 35271311]; NHSL3 (BioGRID) [PMID 33961781, 35271311]; NPM1 (BioGRID) [PMID 35271311]; NTNG1 (BioGRID) [PMID 33961781]; NTRK1 (BioGRID) [PMID 25921289]; NTRK3 (IntAct/BioGRID) [PMID 35384245]; OCLN (BioGRID) [PMID 34079125]; PACSIN1 (HPRD) [PMID 9950691]; PAK1 (HPRD) [PMID 11864573]; PFN1 (BioGRID) [PMID 34079125, 35271311]; PIK3C2A (DIP) [PMID 24357318]; POLA1 (BioGRID) [PMID 35831314]; POLA2 (BioGRID) [PMID 35831314]; POLD1 (BioGRID) [PMID 22863883]; PPP4R1 (BioGRID) [PMID 35831314]; PRKACA (IntAct) [PMID 16483316]; PRPF40A (BioGRID) [PMID 16055720]; PRSS21 (HPRD) [PMID 16055720]; PSMC3 (BioGRID) [PMID 35831314]; PSMC4 (BioGRID) [PMID 35831314]; PSMC5 (BioGRID) [PMID 35831314]; PSMD1 (BioGRID) [PMID 35831314]; PSTPIP1 (HPRD) [PMID 9804817].
WASF2 interacts with PXN (BIND) [PMID 15163412]; RAB11A (BioGRID) [PMID 34079125]; RAB35 (BioGRID) [PMID 34079125]; RAC1 (IntAct/DIP/BioGRID) [PMID 24132237, 31871319]; RAC2 (BioGRID) [PMID 31871319]; RAC3 (BioGRID) [PMID 31871319]; RARA (BioGRID) [PMID 35271311]; RHOB (BioGRID) [PMID 34079125]; RHOD (BioGRID) [PMID 31871319]; RIGI (BioGRID) [PMID 32513696]; RYK (BioGRID) [PMID 21875946]; S100A10 (BIND) [PMID 9886297]; SIRT7 (BioGRID) [PMID 32711345]; SLC31A1 (BioGRID) [PMID 35271311]; SLK (BioGRID) [PMID 35831314]; SORBS3 (IntAct) [PMID 16483316]; SPG11 (BioGRID) [PMID 33961781]; SPRED1 (IntAct) [PMID 32814053]; STX7 (BioGRID) [PMID 34079125]; TCERG1 (BioGRID) [PMID 16055720]; TCF4 (IntAct/BioGRID) [PMID 25609649]; TIMM50 (IntAct/DIP/BioGRID) [PMID 24357318, 28514442]; TMEM17 (IntAct/BioGRID) [PMID 26638075]; TRIM25 (BioGRID) [PMID 29117863]; TRIM67 (BioGRID) [PMID 36215168].
WASF2 interacts with UTRN (BioGRID) [PMID 35831314]; VASP (BioGRID/HPRD) [PMID 16055720, 34079125]; VIPAS39 (BioGRID) [PMID 35271311]; VIRMA (BioGRID) [PMID 29507755]; VPS33B (BioGRID) [PMID 35271311]; WAS (HPRD) [PMID 16055720]; WASF1 (DIP/BioGRID) [PMID 24357318, 35271311, 35831314]; WASF3 (DIP/BioGRID) [PMID 24357318, 35271311]; WASHC3 (IntAct/BioGRID) [PMID 28514442, 33961781, 35271311]; WASL (BioGRID/HPRD) [PMID 16055720, 22939629, 26344197]; WDR6 (BioGRID) [PMID 35831314]; WIPF1 (HPRD) [PMID 16055720]; WIPF2 (HPRD) [PMID 16055720]; WWP2 (BioGRID) [PMID 31048545, 35331737]; YWHAB (IntAct/BioGRID) [PMID 28514442, 33961781, 35271311]; YWHAG (BioGRID) [PMID 35271311]; YWHAH (BioGRID) [PMID 35831314]; YWHAQ (BioGRID) [PMID 23444366]; ZDHHC17 (IntAct/BioGRID) [PMID 24705354]; ZFPL1 (BioGRID) [PMID 34079125]; ZNF511 (IntAct/BioGRID) [PMID 26186194, 28514442, 33961781]; ZRANB1 (BioGRID) [PMID 35944360].
WASF2 is in a complex with ABI1 (CORUM) [PMID 15070726, 16155590]; ABI3 (CORUM) [PMID 28978070]; BRK1 (CORUM) [PMID 15070726]; CYFIP1 (CORUM) [PMID 15070726, 28978070]; NCKAP1 (CORUM) [PMID 15070726].